Set: Thymus-mast Cell
Species: Homo sapiens
Database: Enrichr library Tabula Sapiens
Set type: marker genes of a cell type
Resource: https://tabula-sapiens-portal.ds.czbiohub.org/

Genes (100):
- RPL13A (ribosomal protein L13a)
- TPSAB1 (tryptase alpha/beta 1)
- TPT1 (tumor protein, translationally-controlled 1)
- RGS2 (regulator of G protein signaling 2)
- RPS3 (ribosomal protein S3)
- RPS9 (ribosomal protein S9)
- RPL18A (ribosomal protein L18a)
- RPS28 (ribosomal protein S28)
- RPS11 (ribosomal protein S11)
- FOS (Fos proto-oncogene, AP-1 transcription factor subunit)
- RPL11 (ribosomal protein L11)
- TNFAIP3 (TNF alpha induced protein 3)
- FOSB (FosB proto-oncogene, AP-1 transcription factor subunit)
- RPL8 (ribosomal protein L8)
- JUN (Jun proto-oncogene, AP-1 transcription factor subunit)
- RPS18 (ribosomal protein S18)
- MT-ND4 (mitochondrially encoded NADH dehydrogenase 4)
- RPLP1 (ribosomal protein lateral stalk subunit P1)
- RPL14 (ribosomal protein L14)
- PTMA (prothymosin alpha)
- RPS4X (ribosomal protein S4 X-linked)
- B2M (beta-2-microglobulin)
- RPL38 (ribosomal protein L38)
- RPL9 (ribosomal protein L9)
- MT-ND3 (mitochondrially encoded NADH dehydrogenase 3)
- RPS6 (ribosomal protein S6)
- RPS21 (ribosomal protein S21)
- RPL3 (ribosomal protein L3)
- ZFP36 (ZFP36 zinc finger CCCH-type)
- RPS25 (ribosomal protein S25)
- RPL21 (ribosomal protein L21)
- NACA (nascent polypeptide associated complex subunit alpha)
- RPS7 (ribosomal protein S7)
- RPL37 (ribosomal protein L37)
- RPS23 (ribosomal protein S23)
- RGS1 (regulator of G protein signaling 1)
- MT-CYB (mitochondrially encoded cytochrome b)
- RPL6 (ribosomal protein L6)
- NFKBIA (NFKB inhibitor alpha)
- RPS13 (ribosomal protein S13)
- MT-ND2 (mitochondrially encoded NADH dehydrogenase 2)
- MT-ND1 (mitochondrially encoded NADH dehydrogenase 1)
- RPS15A (ribosomal protein S15a)
- RPS8 (ribosomal protein S8)
- AREG (amphiregulin)
- RPS26 (ribosomal protein S26)
- RPL34 (ribosomal protein L34)
- RPS20 (ribosomal protein S20)
- RPS27A (ribosomal protein S27a)
- FTH1 (ferritin heavy chain 1)
- IL33R (interleukin 33 receptor)
- RPS24 (ribosomal protein S24)
- RPL29 (ribosomal protein L29)
- RPL35A (ribosomal protein L35a)
- RPL39 (ribosomal protein L39)
- S100A6 (S100 calcium binding protein A6)
- TSC22D3 (TSC22 domain family member 3)
- TXNIP (thioredoxin interacting protein)
- KLF6 (KLF transcription factor 6)
- RPL18 (ribosomal protein L18)
- RPS2 (ribosomal protein S2)
- RPS29 (ribosomal protein S29)
- RPL26 (ribosomal protein L26)
- RPL7A (ribosomal protein L7a)
- RPL32 (ribosomal protein L32)
- RPL30 (ribosomal protein L30)
- DDX5 (DEAD-box helicase 5)
- CD69 (CD69 molecule)
- RPL41 (ribosomal protein L41)
- SRGN (serglycin)
- RPL36 (ribosomal protein L36)
- FTL (ferritin light chain)
- MT-ND5 (mitochondrially encoded NADH dehydrogenase 5)
- JUND (JunD proto-oncogene, AP-1 transcription factor subunit)
- KIT (KIT proto-oncogene, receptor tyrosine kinase)
- ZFP36L2 (ZFP36 like 2 zinc finger CCCH-type)
- ANXA1 (annexin A1)
- RPS15 (ribosomal protein S15)
- MT-CO1 (mitochondrially encoded cytochrome c oxidase I)
- H3-3B (H3.3 histone B)
- EGR1 (early growth response 1)
- FAU (FAU ubiquitin like and ribosomal protein S30 fusion)
- RPLP2 (ribosomal protein lateral stalk subunit P2)
- RPS14 (ribosomal protein S14)
- RPL28 (ribosomal protein L28)
- MT-ATP6 (mitochondrially encoded ATP synthase 6)
- RPS3A (ribosomal protein S3A)
- RPL19 (ribosomal protein L19)
- EIF1 (eukaryotic translation initiation factor 1)
- MT-CO3 (mitochondrially encoded cytochrome c oxidase III)
- RPL5 (ribosomal protein L5)
- VIM (vimentin)
- RPL12 (ribosomal protein L12)
- RPL37A (ribosomal protein L37a)
- RPS19 (ribosomal protein S19)
- MT-CO2 (mitochondrially encoded cytochrome c oxidase II)
- EEF1A1 (eukaryotic translation elongation factor 1 alpha 1)
- RPL27A (ribosomal protein L27a)
- TMSB4X (thymosin beta 4 X-linked)
- RPS27 (ribosomal protein S27)
